Gene list: temporal muscle trigeminal motor cell group
Species: Mus musculus
Database: Enrichr library Allen Brain Atlas
Set type: genes expressed above or below the brain average in a brain structure
Resource: http://www.brain-map.org/

Up-regulated or higher (301):
Hspb8, C3ORF33, Cyb5r1, Hddc2, Fgf23, Uts2, Garin2, Triap1, Spdef, Prune2, Mmp9, Ddx19b, Orc3, Slc45a3, Ppl, Helq, Dmc1, Myom2, Hspb1, Ninj1, Pstpip1, TPD52L3, C9ORF171, Nol12, Zdhhc1,
Bcl2, Rhbdd3, Glyat, Galc, Ptf1a, Pdgfd, Cdx4, Rcl1, Ccl19, Mocs3, Adipor1, Trim42, Cpvl, Sco1, C9ORF89, Bms1, ZNF266, Rnd3, Apobr, Epc2, Fibp, Mtap, Ptger2, Kctd10, Tmem150b,
Cidec, Itga3, Cfl2, Scamp2, Peli3, H1f6, Chodl, Thrsp, Itgb1bp2, Fstl1, Rhov, Cdhr5, Tmem121, Dhrs1, Lyzl6, Dffa, Ufd1, Eif2a, Exosc3, Lhx4, Pfdn4, Ccdc77, Fhip2a, Tacr1, Phtf1,
Calcb, Pgf, Gzmk, Trim14, Dgcr2, Fermt3, Or4k2, Spem1, Atg5, Tdrd9, Pard3b, Tcf15, Jak1, Foxa2, Cfap70, Zbtb8os, Ano7, ACSM2A, Runx2, Spag1, Cr1l, Ubr7, Lipa, Sumo3, Fam8a1,
Commd9, Ppig, Ube2g2, Tasp1, Tsen15, Isl2, Tmem143, Slc41a2, Irx3, Mvk, Slc5a7, Pcdhb2, Shcbp1, Plau, Coq3, Iars2, Cenpw, Dmp1, Cpm, Mcam, Gsc, Cgrrf1, Spr, ZNF420, Abca6,
Polg2, Phkg1, Pms2, Saxo6, Psmb2, Vars1, Eci2, KIAA1919, Gimap1-gimap5, Tmem86b, Ccr3, Mutyh, Adam19, Ptov1, Pcyt1a, Usp47, Cda, Gpld1, REG1B, Mov10l1, Gstm4, Pfn3, Ncf1, Abca9, Cacybp,
Slc22a12, Gsr, Sync, Esrp2, Cd55, Tsks, Abca1, Itgbl1, Nek7, Itga9, Chrna3, Gpr68, Lgals1, Adra1a, Lgals8, Crygs, Slc27a3, FLJ22184, Mtf2, Nherf2, Arfgef2, Pigl, Ccr4, ZNF449, Wdr59,
Tinf2, Hif1an, Cast, Gigyf2, Rnaseh2c, Fbxw10, Paqr7, Irag1, Zfp689, Esyt1, Myadml2, Pear1, Timm8a1, Pappa, Nmur1, Top1mt, Mns1, Pstpip2, Kcnrg, Ndufb4, Ap2m1, Msn, Vwa5a, Igsf10, Nif3l1,
Lcorl, Il1rl1, Nectin4, Pars2, Layn, C16ORF72, Itpr2, Cd151, Nudt15, Smc1a, Fbxl18, Ramac, SERPINA3, Idh1, Trhr, Rxfp3, Slc10a4, Ccdc154, C2cd2, Slc18a3, Ccr5, Tnxb, Scamp1, Wrn, Tmem207,
Fgf1, Dck, Slc37a4, Mvd, Xkr6, Capn2, C1ORF116, Abcc10, Chchd7, Asb17, Pkn3, Nop10, Ttk, Slc33a1, Sarm1, Tpp2, Pdcd2, Hesx1, Usp32, Golim4, Hibch, Bcas1, Hccs, Spaca4, Hars1,
C9orf72, C3ORF20, She, Kti12, Stk32a, Fam13c, Pkmyt1, Rps6kb1, Snip1, Pacrg, Cdk1, Lrrc49, Anapc1, Ano10, Kcnj14, Dcaf5, Sdf2, ZNF274, Syt3, Cmc1, Parva, Syde2, Hspb2, Akap8, Cops3,
Mrps27, Tspan12, Srpra, St6galnac1, Slc36a4, Cst8, Clic3, C1ORF158, Gal3st1, Nipbl, Ttn, Nsmaf, Slc25a30, Dusp22, Itpr3, Gphn, C7ORF49, Arl16, P2rx6, Golt1a, Plin5, Cib2, Rbak, Hr, Plod1,
Ighmbp2

Down-regulated or lower (300):
Abcb4, Abl2, Acot1, Acvr2b, Adam17, Adamts13, Adgrv1, Agr2, Ahctf1, Aicda, Alg9, Alox12, Alpi, Ankrd28, Ankrd44, Apex2, Arsj, Arsk, Asb2, Aspm, Asxl3, Atp4a, Bcl3, Bhlhe23, Bpifa1,
Bpifa3, Brdt, Brip1, Bsx, C10ORF71, C11ORF91, C11ORF96, C12ORF56, C17ORF104, C1d, C1ORF106, C1ORF189, C1ORF50, C1qb, C1qtnf2, C20ORF173, C2ORF88, C3ORF52, C4ORF22, C8ORF74, C9ORF135, C9ORF9, Cabyr, CCDC169-SOHLH2, Ccdc180,
Ccdc27, Ccdc63, Ccl11, Ccne2, Cd46, Cebpe, Cimap1a, Cimip2b, Clca2, Clcc1, Clec4g, Cndp1, Cnksr2, Cnpy1, Col8a2, Crhr2, CSHL1, Ctxn2, Cwc15, Cyb5rl, Cyp17a1, Cys1, Cysltr2, Cyth2, Cyyr1,
Dapk2, Dapl1, Dapp1, Dennd10, Dnali1, Dppa2, Dpy19l2, Drc11, DUSP13, Dynlt5, Eef1d, Efcab6, Elovl2, Eno4, Ephx3, Eps8l3, Exoc6, Fam81b, Fancb, Fbxo17, Fbxw4, Fgd6, Fgf16, Fgf3, Foxa1,
Foxl1, Fzd4, Gdpd4, Gemin4, Gfra3, Glt6d1, Gnpnat1, Gp6, Gpr179, Gpr19, Gpr4, Gpx8, Gstm1, Gsx1, Gtf2a2, Gtsf1l, H2ac15, Hacd4, Hdac10, Hnf4g, Hoxd13, Hspa12b, Ifi35, Ifne, Igsf6,
Il20, Il4, Il7r, Iqcf1, Itga1, Itga8, Itgam, KIAA1751, KIAA1804, KIF4A, Klk4, Klrb1, Knl1, Krt15, Krt17, Krt40, Lama4, Lamc2, Lcn9, Lefty2, Lgsn, Lhfpl1, Lingo2, LOC101929327, Loxl1,
Lrrc8d, Ltf, Mageb5, Map3k10, Mboat1, Mfsd2b, Mid1, Miox, Mmp21, Mpzl3, Ms4a13, Myl12b, Myod1, Nat8b-ps, Nccrp1, Ncf2, Ndc80, Nek8, Nfkbil1, Nlrc4, Noto, Nudt6, Nuf2, Nupr1, Odad4,
Odam, Oit3, Omp, Or10p1, Or10q1, Or10w1, Or2t1, Or2t6, OR2T8, Or2v2, OR4C45, Or4d5, Or4k5, Or4m1, Or56a3, Or5a1, Or5ar1, Or6k2, Or8d4, Otub2, Pabpc5, Pard6g, Pcca, Pcdhga2, Pcdhga4,
Pck2, Pdcd1lg2, Pdp2, Pheta2, Phf7, Plac1, Plcb3, Pnrc2, Pof1b, Poglut2, Pou5f1, Ppef1, Prph2, Prr16, Prr9, Psapl1, Ptprm, Pudp, Rab8b, Rad51ap1, Rbm44, Rbpms, Ripor2, Ripor3, Rnf169,
Rnf2, Rpl30, Rras2, Rsad2, RSPH3, Rtl4, Scarf2, Scn7a, Selenov, Sell, Selp, Senp1, Sestd1, Sh2d6, Slc10a1, Slc11a1, Slc1a3, Slc22a15, Slc25a47, Slc35f1, Slc39a6, Slc4a1, Slc6a3, SLCO1B3, SLCO6A1,
Slurp1, Snap29, Spns3, Srd5a3, Srms, Sulf1, Syce3, Tagln2, Tas2r142-ps5, Tbc1d21, Tbc1d25, Tcp11l2, Tdrd5, Tfap2d, Thsd1, Thsd4, Tlr9, Tmem119, Tmem236, Tmem239, Tmem95, Tnfrsf8, Tnfsf18, Toe1, Tom1,
Trem1, Trim27, Trim55, TRIM6-TRIM34, Trp53rkb, Trp73, Ttll3, Ugt2a2, Ugt2b5, Ulbp1, Ung, Unk, Usp18, Vwa3a, Wdr73, Wdr86, Wt1, Xkr5, Yrdc, Zcchc9, Zdhhc18, Zfp263, Zfp667, Zfp711, ZNF384
